GO term: polynucleotide 5'-hydroxyl-kinase activity
Species: Xenopus laevis
Database: Gene Ontology annotations
Description: Catalysis of the reaction: NTP + 5'-dephosphopolynucleotide = NDP + 5'-phosphopolynucleotide. The polynucleotide may be DNA or RNA.
Identifier: GO:0051731
Synonyms: 5'-dephosphopolynucleotide kinase activity; 5'-hydroxyl polynucleotide kinase activity; polynucleotide 5'-hydroxy-kinase activity; polynucleotide 5'-hydroxyl kinase (phosphorylating) activity
Parent terms: is a phosphotransferase activity, alcohol group as acceptor; is a nucleobase-containing compound kinase activity
Child terms with annotated genes: ATP-dependent polynucleotide 5'-hydroxyl-kinase activity (2)
Aspect: molecular function
Evidence codes: IEA electronic annotation

Genes annotated directly (2):
- clp1.L (cleavage factor polyribonucleotide kinase subunit 1 L homeolog): enables, IEA
- nol9.L (nucleolar protein 9 L homeolog): enables, IEA

Further genes annotated to more specific terms (1):
pnkp.S
